Pontoneocerebellar hypoplasia
Homo sapiens, DisGeNET, all sources

UMLS: C1261175
Class: Disease or Syndrome

Score 0.1 to 0.3 (1):
TBC1D23

Score below 0.1, mostly text-mined (26):
VRK1 EXOSC3 TSEN54 RARS2 TRIP13 CASK AMPD2 CHMP1A SLC25A46 AKT1 BRCA2 DKC1 ITGA2B ITPR1 VLDLR AIMP1 RBM7 EXOSC8 PCLO PALS2 KIF26B TSEN34 COASY TOE1 TSEN15
CLAM
